# LDLRAD4

Organism: Homo sapiens
Source: miEAA, miRTarBase mature

microRNAs (30):
hsa-miR-3972, hsa-miR-6836-5p, hsa-miR-761, hsa-miR-6845-3p, hsa-miR-335-5p, hsa-miR-3194-5p, hsa-miR-6752-3p, hsa-miR-3619-5p, hsa-miR-7110-3p, hsa-miR-1238-3p, hsa-miR-3658, hsa-miR-7111-3p, hsa-miR-3183, hsa-miR-4722-3p, hsa-miR-2114-5p, hsa-miR-6727-3p, hsa-miR-6769b-3p, hsa-miR-6780a-3p, hsa-miR-670-3p, hsa-miR-6881-3p, hsa-miR-214-3p, hsa-miR-7856-5p, hsa-miR-4723-3p, hsa-miR-1202, hsa-miR-3918,
hsa-miR-6510-5p, hsa-miR-6132, hsa-miR-124-3p, hsa-miR-4530, hsa-miR-7160-3p
